Organism: Mus musculus
Source: miEAA, miRTarBase mature

microRNAs (1):
mmu-miR-340-5p

microRNA set: Ubald2
